GO term: regulation of androgen receptor signaling pathway
Species: Canis lupus familiaris
Database: Gene Ontology annotations
Description: Any process that modulates the rate, frequency, or extent of the androgen receptor signaling pathway.
Identifier: GO:0060765
Synonyms: regulation of androgen receptor signalling pathway
Parent terms: is a regulation of intracellular steroid hormone receptor signaling pathway
Regulates: regulates androgen receptor signaling pathway
Child terms with annotated genes: negative regulation of androgen receptor signaling pathway (11)
Aspect: biological process
Evidence codes: IBA biological aspect of ancestor; IEA electronic annotation

Genes annotated directly (1):
- SAFB2 (scaffold attachment factor B2): involved in, IBA; IEA

Genes annotated directly: involved in, IEA (6):
DDX5, EP300, RNF14, RNF6, SAFB, TRIM68

Further genes annotated to more specific terms (11):
FOXH1 HDAC1 HEYL NCOR1 NCOR2 PHB1 PIAS2 SFRP1 TCF21 TCF7L2 ZBTB7A
